Organism: Rattus norvegicus
Source: Alliance of Genome Resources disease annotations
Evidence codes: IEA electronic annotation; IMP mutant phenotype

Associated genes (73):
- Abcb1a (ATP binding cassette subfamily B member 1A): implicated via orthology, IEA based on ABCB1 (Hsa)
- Abcb1b (ATP-binding cassette, sub-family B member 1B): implicated via orthology, IEA based on ABCB1 (Hsa)
- Abcc2 (ATP binding cassette subfamily C member 2): implicated via orthology, IEA based on ABCC2 (Hsa)
- Abcg2 (ATP binding cassette subfamily G member 2): implicated via orthology, IEA based on ABCG2 (Hsa)
- Abcg3 (ATP-binding cassette, subfamily G (WHITE), member 3): implicated via orthology, IEA based on ABCG2 (Hsa)
- Abcg3l2 (ATP-binding cassette, subfamily G (WHITE), member 3-like 2): implicated via orthology, IEA based on ABCG2 (Hsa)
- Abcg3l4 (ATP-binding cassette, subfamily G (WHITE), member 3-like 4): implicated via orthology, IEA based on ABCG2 (Hsa)
- Abl1 (ABL proto-oncogene 1, non-receptor tyrosine kinase): implicated via orthology, IEA based on ABL1 (Hsa) | marker via orthology, IEA based on ABL1 (Hsa)
- Ace (angiotensin I converting enzyme): marker via orthology, IEA based on ACE (Hsa)
- Agt (angiotensinogen): marker via orthology, IEA based on AGT (Hsa)
- Akt1 (AKT serine/threonine kinase 1): implicated via orthology, IEA based on AKT1 (Hsa)
- Bcl2l1 (Bcl2-like 1): implicated via orthology, IEA based on BCL2L1 (Hsa)
- Bcr (BCR activator of RhoGEF and GTPase): implicated via orthology, IEA based on BCR (Hsa)
- Casp6 (caspase 6): marker via orthology, IEA based on CASP6 (Hsa)
- Cd36 (CD36 molecule): marker via orthology, IEA based on CD36 (Hsa)
- Cd40 (CD40 molecule): marker via orthology, IEA based on CD40 (Hsa)
- Cdkn1b (cyclin-dependent kinase inhibitor 1B): marker via orthology, IEA based on CDKN1B (Hsa)
- Cdkn2a (cyclin-dependent kinase inhibitor 2A): marker via orthology, IEA based on CDKN2A (Hsa)
- Cdkn2b (cyclin-dependent kinase inhibitor 2B): marker via orthology, IEA based on CDKN2A (Hsa)
- Chordc1 (cysteine and histidine rich domain containing 1): implicated via orthology, IEA based on Chordc1 (Mmu)
- Crkl (CRK like proto-oncogene, adaptor protein): implicated via orthology, IEA based on CRKL (Hsa)
- Cyp1a1 (cytochrome P450, family 1, subfamily a, polypeptide 1): implicated via orthology, IEA based on CYP1A1 (Hsa)
- Cyp3a2 (cytochrome P450, family 3, subfamily a, polypeptide 2): implicated via orthology, IEA based on CYP3A5 (Hsa)
- Cyp3a23-3a1 (cytochrome P450, family 3, subfamily a, polypeptide 23-polypeptide 1): implicated via orthology, IEA based on CYP3A5 (Hsa)
- Cyp3a9 (cytochrome P450, family 3, subfamily a, polypeptide 9): implicated via orthology, IEA based on CYP3A5 (Hsa)
- Dnmt1 (DNA methyltransferase 1): marker via orthology, IEA based on DNMT1 (Hsa)
- Dnmt3a (DNA methyltransferase 3 alpha): marker via orthology, IEA based on DNMT3A (Hsa)
- Dnmt3b (DNA methyltransferase 3 beta): marker via orthology, IEA based on DNMT3B (Hsa)
- E2f1 (E2F transcription factor 1): marker via orthology, IEA based on E2F1 (Hsa)
- Ercc1 (ERCC excision repair 1, endonuclease non-catalytic subunit): implicated via orthology, IEA based on ERCC1 (Hsa)
- Ercc2 (ERCC excision repair 2, TFIIH core complex helicase subunit): implicated via orthology, IEA based on ERCC2 (Hsa)
- Ezh2 (enhancer of zeste 2 polycomb repressive complex 2 subunit): marker via orthology, IEA based on EZH2 (Hsa)
- Fas (Fas cell surface death receptor): implicated via orthology, IEA based on FAS (Hsa)
- Faslg (Fas ligand): implicated via orthology, IEA based on FASLG (Hsa)
- Fcgr2a (Fc gamma receptor 2A): marker via orthology, IEA based on FCGR2A (Hsa)
- Fcgr2al1 (Fc gamma receptor 2A like 1): marker via orthology, IEA based on FCGR2A (Hsa)
- Fgfr3 (fibroblast growth factor receptor 3): marker via orthology, IEA based on FGFR3 (Hsa)
- Gab2 (GRB2-associated binding protein 2): marker via orthology, IEA based on GAB2 (Hsa)
- Gfi1 (growth factor independent 1 transcriptional repressor): marker via orthology, IEA based on GFI1 (Hsa)
- Gfi1b (growth factor independent 1B transcriptional repressor): marker via orthology, IEA based on GFI1B (Hsa)
- Gpx1 (glutathione peroxidase 1): implicated via orthology, IEA based on GPX1 (Hsa)
- Hes1 (hes family bHLH transcription factor 1): implicated, IMP PMID:19861684
- Hmox1 (heme oxygenase 1): marker via orthology, IEA based on HMOX1 (Hsa)
- Il10 (interleukin 10): implicated via orthology, IEA based on IL10 (Hsa)
- Il1b (interleukin 1 beta): marker via orthology, IEA based on IL1B (Hsa)
- Il1rn (interleukin 1 receptor antagonist): marker via orthology, IEA based on IL1RN (Hsa)
- Mdm2 (MDM2 proto-oncogene): implicated via orthology, IEA based on MDM2 (Hsa)
- Meis1 (Meis homeobox 1): implicated via orthology, IEA based on CUP9 (Sce)
- Meis2 (Meis homeobox 2): implicated via orthology, IEA based on CUP9 (Sce)
- Meis3 (Meis homeobox 3): implicated via orthology, IEA based on CUP9 (Sce)
- Mir150 (microRNA 150): marker via orthology, IEA based on MIR150 (Hsa)
- Mthfr (methylenetetrahydrofolate reductase): implicated via orthology, IEA based on MTHFR (Hsa)
- Ncstn (nicastrin): implicated via orthology, IEA based on Ncstn (Mmu)
- Nqo1 (NAD(P)H quinone dehydrogenase 1): implicated via orthology, IEA based on NQO1 (Hsa)
- Pecam1 (platelet and endothelial cell adhesion molecule 1): marker via orthology, IEA based on PECAM1 (Hsa)
- Pramef12 (PRAME family member 12): marker via orthology, IEA based on PRAME (Hsa)
- Pramex1 (PRAME like, X-linked 1): marker via orthology, IEA based on PRAME (Hsa)
- RT1-B (RT1 class II, locus B): implicated via orthology, IEA based on HLA-DQB1 (Hsa)
- RT1-Ba (RT1 class II, locus Ba): implicated via orthology, IEA based on HLA-DQA1 (Hsa)
- RT1-Bb (RT1 class II, locus Bb): implicated via orthology, IEA based on HLA-DQB1 (Hsa)
- Sh2b3 (SH2B adaptor protein 3): implicated via orthology, IEA based on Sh2b3 (Mmu)
- Sipa1 (signal-induced proliferation-associated 1): implicated via orthology, IEA based on Sipa1 (Mmu)
- Smad4 (SMAD family member 4): marker via orthology, IEA based on SMAD4 (Hsa)
- Srsf1 (serine and arginine rich splicing factor 1): marker via orthology, IEA based on SRSF1 (Hsa)
- Stat5a (signal transducer and activator of transcription 5A): marker via orthology, IEA based on STAT5A (Hsa)
- Tcn2 (transcobalamin 2): marker via orthology, IEA based on TCN2 (Hsa)
- Tert (telomerase reverse transcriptase): marker via orthology, IEA based on TERT (Hsa)
- Tgfb1 (transforming growth factor, beta 1): marker via orthology, IEA based on TGFB1 (Hsa)
- Tgif1 (TGFB-induced factor homeobox 1): implicated via orthology, IEA based on CUP9 (Sce)
- Tgif2 (TGFB-induced factor homeobox 2): implicated via orthology, IEA based on CUP9 (Sce)
- Usp15 (ubiquitin specific peptidase 15): marker via orthology, IEA based on USP15 (Hsa)
- Vegfa (vascular endothelial growth factor A): implicated via orthology, IEA based on VEGFA (Hsa)
- Xrcc1 (X-ray repair cross complementing 1): implicated via orthology, IEA based on XRCC1 (Hsa)

Further genes annotated to more specific terms (1):
Irf8

Disease: chronic myeloid leukemia
A myeloid leukemia that is characterized by over production of white blood cells.
Identifier: DOID:8552
Synonyms: chronic granulocytic leukaemia; chronic granulocytic leukemia; chronic granulocytic leukemias; chronic myelocytic leukemia; chronic myelocytic leukemias; chronic myelogenous leukaemia
Parent terms: is a myeloid neoplasm; is a myeloid leukemia
Child terms with annotated genes: familial chronic myelocytic leukemia-like syndrome (1)
